positive regulation of endothelial cell differentiation
Canis lupus familiaris, Gene Ontology annotations

Any process that activates or increases the frequency, rate or extent of endothelial cell differentiation.

Identifier: GO:0045603
Synonyms: up regulation of endothelial cell differentiation; up-regulation of endothelial cell differentiation; upregulation of endothelial cell differentiation
Parent terms: is a positive regulation of epithelial cell differentiation; is a regulation of endothelial cell differentiation
Regulates: positively regulates endothelial cell differentiation
Aspect: biological process
Evidence codes: IEA electronic annotation

Genes annotated directly: involved in, IEA (6):
- BTG1 (BTG anti-proliferation factor 1)
- BMP4 (bone morphogenetic protein 4)
- ATOH8 (atonal bHLH transcription factor 8)
- GDF2 (growth differentiation factor 2)
- TMEM100 (transmembrane protein 100)
- VEZF1 (vascular endothelial zinc finger 1)
